Gene list: negative regulation of chromatin silencing (GO:0031936)
Species: Saccharomyces cerevisiae
Database: YeastEnrichr library GO Biological Process 2018
Set type: genes annotated to a Gene Ontology biological process

Genes (26):
ADR1, CTI6, DEP1, FKH2, HDA1, HHO1, HST2, MCM5, PHO23, PUF4, RAP1, RPD3, RXT2, SAP30, SDS3, SIF2, SIN3, SIR3, SIR4, TBF1, UME1, UTH1, WTM1, WTM2, YAP5,
YTA7
